TRERF1 (transcriptional regulating factor 1)
Homo sapiens, ChEA3 tissue library, hematopoietic

Content: genes co-expressed with the factor in samples of this tissue

Co-expressed genes (300):
AC083939.1, RP11-181D18.4, RHCG, SNRPCP4, KIR2DP1, CCNB2P1, GU182351.11, GU182357.6, NANOGP5, KIR2DL5A, TRAV38-2DV8, RP11-38O23.7, TRGV10, RP11-155N3.4, CBX3P3, RP11-572C15.3, EXOSC3P2, DEAF1, KIR3DL3, GOLGA8A, KCNAB2, LGR6, RAB44, KIR2DL5B, SRGN,
DGKZ, OSBPL5, MAN2B1, KLRC4, RP3-431A14.4, SLC75A1, NLRX1, SH3BP1, RPS26P52, RP11-520P18.1, MSMB, FUT4, GRK2, SSH3, TMC8, MEF2D, MYO1F, P4HB, RP11-495P10.10, FLNA, MCL1, CLCN7, CYCSP42, SUN2, APLP2,
INPPL1, DOCK2, ZYX, SETD6, SPI1, STAC3, TBC1D9B, CD3G, GRN, GMIP, FOSL2, PIWIL4, SIRPA, WAS, BLTP2, RP11-569D9.5, NKG7, TRIR, PREX1, TGOLN2, NDUFA5P3, EMILIN2, NBEAL2, IRS2, HDAC10,
IFNG, CITED2, ACADVL, EMB, MYH9, PNPLA2, AP5B1, TPP1, RFLNB, MYO1G, CTC-550B14.10, RNASE2, AZU1, MID1IP1, EFHD2, GNAI2, KMT2D, CACNA2D4, AC112497.1, LYZ, ELF4, GAS7, ITGB2, CIB3, CTSZ,
HMGN1P7, CARD9, LAMP1, CLTCL1, KLRG1, CLEC11A, KIR3DP1, HOMER3, PPP6R1, LIM2, RFX8, FMNL1, PBX2, ATG16L2, LTB4R2, ARHGAP45, AKT1, WASH5P, SRRM2, RP5-862P8.3, AKNA, APOBR, IMPDH1, KLF6, GAA,
HNRNPUL1, ARHGEF1, ACAP3, GU182343.5, IER2, MBD6, FBRS, TRDJ2, CFD, KIR2DS2, SLC38A10, ARHGEF2, CSTA, ANAPC2, PPP1R15A, LRCH4, ABHD17AP3, TRIB1, ZFP36, GOPC, TMEM170B, BRD2, OS9, VIM, FOSB,
AHNAK, MSN, CICP14, CCDC88B, CYBA, CORO1A, PFN4, CLASRP, ARHGDIA, MIDN, MGAT2, ATXN7L3, CHD3, AC093162.5, NDRG1, AC000078.5, RAB5C, PARVG, MARK2, ACTN4, ZSWIM8, DLG4, NRROS, DNAJC5, ZNF865,
ADGRA2, MYADM, ARHGAP33, PTK2B, CHMP4B, PRAM1, PLCB2, AK5, ZNF202, ZBTB7B, NCR3, ESYT2, CTSG, PRRC2A, CHPF2, LATS1, MFSD1, JUNB, PRR12, PTP4A1, ARHGAP4, NDUFA5P4, ANXA1, HLA-B, FCRL6,
POM121, ZC3H3, AC006946.12, MYO15B, ARAP1, TNRC18, SF1, STX11, CSF3R, HNRNPL, BTG1, RP11-48O20.5, NPEPL1, ZNF185, ARRDC1, GS1-124K5.7, CIC, PARP10, ARRB2, DMXL2, ABHD17A, ITGAX, NUP210, PLXNB2, KIAA0930,
NCOR2, SRSF2, PPP1R12C, HLA-C, RP11-1212A22.1, RP11-488L18.4, RPL7AP60, CCNL1, UNC93B1, PTGER4, NCKAP1L, ATP13A1, ABCD1, FES, LCP1, RASGRP2, KIFC2, IRAK3, DENND3, LRP3, IL17RA, NEURL4, TPT1, FNDC3B, FYN,
RAB40C, FAM86JP, DDX39B, CFP, ATP6AP1, TLR2, COL23A1, APH1A, MYO9B, KLRC4-KLRK1, CYCSP33, PLPPR2, FRAT1, PIEZO1, TYK2, CCDC88C, PTX4, MRTFA, JUN, NOP9, ZNF598, CCT3, SLC22A15, LENG8, GOLGA8N,
RASAL3, PPP1R9B, ERLIN1, FAM107B, TP53INP2, COL9A2, NDOR1, TCIRG1, MPO, ADAM8, ATXN2L, TSC22D4, ANXA6, RPS6KA4, RP11-958N24.1, TRPM2, SCRIB, CITED4, TLN1, DNM2, TELO2, CLSTN1, PER1, TRAC, PARP8
